# 22q11.2 deletion syndrome ORPHA:567

Organism: Homo sapiens
Source: Enrichr library Orphanet Augmented 2021
Set type: genes associated with a disease
Resource: http://www.orphadata.org/

Genes (109):
ACIN1, ANAPC2, AP2A1, AP3D1, ARFGAP1, ARVCF, ATG2A, ATP13A1, BAG6, BLTP2, BTBD2, CABIN1, CAPN15, CEP131, CIZ1, CLCN7, CLUH, COMT, CPSF1, CRAMP1, CSNK1G2, CTBP1, DCAF15, DGCR2, DNM2,
E4F1, EDC4, EEF2, ERF, FAAP100, FZR1, GAK, GBF1, GCN1, GIGYF1, GLI4, GNB2, GP1BB, HCFC1, HGS, HIRA, INPPL1, INTS1, IRF2BP1, JMJD1C, LDB1, LONP1, LZTR1, MED25, MLLT1,
NACC1, NCLN, NDOR1, NEURL4, NUMA1, PCNX3, PHRF1, PIEZO1, PKD1P1, POLRMT, PPIL2, PRKCSH, PRR12, PRRC2A, PTPN23, RABL6, RAVER1, REPIN1, REXO1, RNF40, RREB1, SBF1, SBNO2, SCAF1, SCAP,
SCRIB, SCYL1, SEC16A, SEC24C, SELENOO, SF3A2, SLC38A10, SLC4A2, SMG5, SNRNP70, STRN4, SUPT6H, SYMPK, TAOK2, TBC1D9B, TBX1, TELO2, TMEM259, TMEM94, TNRC18, U2AF2, UFD1, UPF1, USP19, VARS1,
WDR24, WDR81, ZC3H3, ZDHHC8, ZNF282, ZNF598, ZNF628, ZNF768, ZNF865
